GO term: peptidyl-cysteine S-trans-nitrosylation
Species: Bos taurus
Database: Gene Ontology annotations
Description: Transfer of a nitric oxide (NO) group from one cysteine residue to another.
Identifier: GO:0035606
Synonyms: cysteine to cysteine nitrosylation; cysteine-to-cysteine transnitrosylation; S-transnitrosylation
Parent terms: is a peptidyl-cysteine S-nitrosylation
Aspect: biological process
Evidence codes: ISS sequence or structural similarity

Genes annotated directly (1):
- GAPDH (glyceraldehyde-3-phosphate dehydrogenase): involved in, ISS
